Curated Gene Ontology annotations of one organism
Evidence codes: ISS sequence or structural similarity

plasma membrane (cellular component, GO:0005886)
- BDKRB1 (B1 bradykinin receptor): located in, ISS

Organism: Tupaia minor
